Organism: Homo sapiens
Source: Rat Genome Database Pathway Ontology annotations
Evidence codes: TAS traceable author statement

Genes annotated directly (5):
- PMS1: TAS PMID:11900875
- MLH1 (mutL homolog 1): TAS PMID:11900875; TAS PMID:19078924
- MSH2 (mutS homolog 2): TAS PMID:11900875
- PMS2: TAS PMID:11900875
- MSH6 (mutS homolog 6): TAS PMID:11900875; TAS PMID:19078924

Pathway: altered mismatch repair pathway
A mismatch repair pathway that deviates from what its normal course should be. Mutations in several genes in the pathway have been implicated in cases of colorectal cancer, primarily the inherited forms. To a lesser extent they are found in other types of cancer, such as type 1 endometrial cancer.
Identifier: PW:0000668
Parent terms: is a mismatch repair pathway; is a altered single-strand DNA repair pathway
